Set: lefty1
Species: Homo sapiens
Database: Harmonizome dataset GeneRIF Biological Term Annotations
Description: left-right determination factor 1. This gene encodes a member of the TGF-beta family of proteins. A similar secreted protein in mouse plays a role in left-right asymmetry determination of organ systems during development. Alternative processing of this protein can yield three different products. This gene is closely linked to both a related family member and a related pseudogene. [provided by RefSeq, Jul 2008] (NCBI Entrez Gene Database, 10637)
Set type: biological term
Association: gene-biological term associations from literature-supported statements describing functions of genes
Measurement: association by literature curation

Genes (4):
- KDM1A (lysine demethylase 1A)
- NODAL (nodal growth differentiation factor)
- LEFTY1 (left-right determination factor 1)
- CTNNB1 (catenin beta 1)
